Organism: Homo sapiens
Source: Enrichr library Orphanet Augmented 2021
Set type: genes associated with a disease
Resource: http://www.orphadata.org/

Genes (101):
- AC018755
- ACSL1 (acyl-CoA synthetase long chain family member 1)
- ADGRE3 (adhesion G protein-coupled receptor E3)
- ANPEP (alanyl aminopeptidase, membrane)
- AQP9 (aquaporin 9)
- BATF2 (basic leucine zipper ATF-like transcription factor 2)
- BRI3 (brain protein I3)
- BST1 (bone marrow stromal cell antigen 1)
- C19orf38 (chromosome 19 open reading frame 38)
- CASP5 (caspase 5)
- CD14 (CD14 molecule)
- CD1D (CD1d molecule)
- CD300C (CD300c molecule)
- CD300LB (CD300 molecule like family member b)
- CD300LF (CD300 molecule like family member f)
- CD68 (CD68 molecule)
- CDA (cytidine deaminase)
- CEACAM3 (CEA cell adhesion molecule 3)
- CEACAM4 (CEA cell adhesion molecule 4)
- CLEC10A (C-type lectin domain containing 10A)
- CLEC4A (C-type lectin domain family 4 member A)
- CLEC4D (C-type lectin domain family 4 member D)
- CSF2RB (colony stimulating factor 2 receptor subunit beta)
- CSTA (cystatin A)
- CTSZ (cathepsin Z)
- FCGR1CP (Fc gamma receptor Ic, pseudogene)
- FCGRT (Fc gamma receptor and transporter)
- FOLR3 (folate receptor gamma)
- FPR1 (formyl peptide receptor 1)
- FPR2 (formyl peptide receptor 2)
- FTL (ferritin light chain)
- GRN (granulin precursor)
- HCAR2 (hydroxycarboxylic acid receptor 2)
- HCAR3 (hydroxycarboxylic acid receptor 3)
- HCK (HCK proto-oncogene, Src family tyrosine kinase)
- HK3 (hexokinase 3)
- HLX (H2.0 like homeobox)
- IFI30 (IFI30 lysosomal thiol reductase)
- IFNGR1 (interferon gamma receptor 1)
- IFNGR2 (interferon gamma receptor 2)
- IL10RB (interleukin 10 receptor subunit beta)
- IL13RA1 (interleukin 13 receptor subunit alpha 1)
- IL1B (interleukin 1 beta)
- IL1R2 (interleukin 1 receptor type 2)
- IL1RN (interleukin 1 receptor antagonist)
- LGALS2 (galectin 2)
- LILRA1 (leukocyte immunoglobulin like receptor A1)
- LILRA3 (leukocyte immunoglobulin like receptor A3)
- LILRB2 (leukocyte immunoglobulin like receptor B2)
- LILRB3 (leukocyte immunoglobulin like receptor B3)
- LY96 (lymphocyte antigen 96)
- MAN2B1 (mannosidase alpha class 2B member 1)
- MGAT1 (alpha-1,3-mannosyl-glycoprotein 2-beta-N-acetylglucosaminyltransferase)
- MMP9 (matrix metallopeptidase 9)
- MNDA (myeloid cell nuclear differentiation antigen)
- MS4A14 (membrane spanning 4-domains A14)
- NADK (NAD kinase)
- NCF1B (neutrophil cytosolic factor 1B (pseudogene))
- NCF1C (neutrophil cytosolic factor 1C (pseudogene))
- NCF2 (neutrophil cytosolic factor 2)
- NFAM1 (NFAT activating protein with ITAM motif 1)
- NLRC4 (NLR family CARD domain containing 4)
- NPC2 (NPC intracellular cholesterol transporter 2)
- OR52K3P (olfactory receptor family 52 subfamily K member 3 pseudogene)
- OSCAR (osteoclast associated Ig-like receptor)
- PILRA (paired immunoglobin like type 2 receptor alpha)
- PLAUR (plasminogen activator, urokinase receptor)
- PLEKHO2 (pleckstrin homology domain containing O2)
- PSAP (prosaposin)
- PTAFR (platelet activating factor receptor)
- QPCT (glutaminyl-peptide cyclotransferase)
- RALB (RAS like proto-oncogene B)
- RNF19B (ring finger protein 19B)
- S100A12 (S100 calcium binding protein A12)
- S100A9 (S100 calcium binding protein A9)
- SCPEP1 (serine carboxypeptidase 1)
- SDCBP (syndecan binding protein)
- SECTM1 (secreted and transmembrane 1)
- SIGLEC5 (sialic acid binding Ig like lectin 5)
- SIGLEC7 (sialic acid binding Ig like lectin 7)
- SIRPA (signal regulatory protein alpha)
- SIRPB2 (signal regulatory protein beta 2)
- SIRPD (signal regulatory protein delta)
- SLC15A3 (solute carrier family 15 member 3)
- SLC31A2 (solute carrier family 31 member 2)
- SLC7A7 (solute carrier family 7 member 7)
- SPI1 (Spi-1 proto-oncogene)
- TLR1 (toll like receptor 1)
- TLR2 (toll like receptor 2)
- TLR4 (toll like receptor 4)
- TLR8 (toll like receptor 8)
- TNFAIP2 (TNF alpha induced protein 2)
- TNFAIP6 (TNF alpha induced protein 6)
- TNFRSF10C (TNF receptor superfamily member 10c)
- TNFSF13 (TNF superfamily member 13)
- TNIP1 (TNFAIP3 interacting protein 1)
- TREM1 (triggering receptor expressed on myeloid cells 1)
- TYMP (thymidine phosphorylase)
- UNC93B1 (unc-93B1 regulator of TLR signaling)
- VASP (vasodilator stimulated phosphoprotein)
- ZMYND15 (zinc finger MYND-type containing 15)

Gene list: Autosomal dominant mendelian susceptibility to mycobacterial diseases due to partial IFNgammaR2 deficiency ORPHA:319589
